Organism: Homo sapiens
Source: ChEA3 tissue library, lymphatic
Content: genes co-expressed with the factor in samples of this tissue

Co-expressed genes (300):
EMCN, RPS24P8, BMP5, SV2B, ZSCAN4, SLC30A3, PPP1R13B, NAF1, OSBPL6, MYADM, SHISAL1, IQCK, TPP1, HOXA5, WHAMMP2, CMKLR2, LVRN, RP11-170M17.2, RPS17P5, PTGS2, HMGN1P3, PPM1D, VEZF1, RAB2B, FZD10,
SYTL4, TPM4P1, CTB-20D2.1, AKR1B10P2, RP11-478C6.4, COLEC12, C11orf87, PRCP, RP11-109N23.5, CTC-435M10.3, AC011742.3, GLIS3, ZCWPW2, RP11-46H11.2, RP11-792A8.3, FTH1P8, STC1, COX7CP1, SLC60A1, RP11-77K12.7, RP11-717K11.2, RP11-182I10.1, CHMP3, RP11-253I19.4, MTRNR2L7,
ADGRF5P1, RP3-453I5.2, RP11-314N13.10, MAMLD1, ERG, PCDHB16, DAMA-236L13.20, CD34, ABITRAM, RPS4XP14, AL132640.1, SH3GLB1, CTSL, FBXL7, AC010522.1, FAM180A, MTRNR2L5, CEP68, RPS20P15, PMP22, ZFP2, RP3-391O22.3, FAM171B, RAB7B, GIT1,
SHROOM4, RNF13, CTD-2349B8.1, AL590762.11, GDPD4, AC008522.1, RP11-491H9.4, PABPC1P1, ADAMTS9, TMED11P, TNFAIP1, RP11-96O20.4, FAM228A, MTCO2P2, RP11-829H16.5, RBMY2FP, MTND4P23, NUMB, CDH10, RP1-223H12.5, RAPGEF4, RP11-807E13.2, CNRIP1, NONOP2, RP11-428L21.2,
RPL34P6, OR52U1P, RPS3P2, TRAJ17, UPF3AP3, CTD-3116E22.6, RPL26P35, PTH2R, AP000662.9, RP11-142L1.3, RPL35P2, RP11-545M17.2, KLF3P1, TRAJ4, RPL23AP35, AC107081.1, IGKV1D-16, AC062016.2, RHOJ, RP11-109M19.4, ENTREP1, TBX4, ARFGEF2, CYP2B7P, CYCSP32,
RPL23AP97, RP11-417N10.5, MTNR1B, ZNF677, RP11-378G13.2, SDHDP2, CTD-2623N2.3, NDUFA8P1, AL353662.1, RP4-673D20.5, AC016894.1, CH507-236L23.2, CH507-338C24.2, MIPEPP1, RP1-27O5.3, IFNA5, PLSCR2, RP11-406H23.5, RP11-167N24.3, PXT1, CTB-10G5.1, STARD13, CADM4, MYL12BP2, SUN3,
AL022397.1, AANAT, RPL7L1P10, MKI67P1, MTATP8P2, TRAJ30, MYZAP, PPIEL, CTBP2P4, SOX7, RP11-883G10.1, CTC-454I21.3, ZNF416, EIF2S2P5, RP5-1073F15.1, RP11-201O14.2, RP11-92K2.2, RP11-212D19.5, ZNF519P4, RP11-544M22.3, RP3-437C15.1, CYCSP55, CTA-276O3.4, AC013267.1, RECK,
RBBP8P1, KRT8P34, MKRN2, RP11-383J24.2, EBAG9P1, RP11-308D16.2, DENND5A, RP11-300D11.3, FAM221B, RP11-1109M24.14, ABCB11, LTV1P1, CHST10, AC006195.2, HMGN1P36, ARHGAP19-SLIT1, RP3-425C14.6, RP13-130D24.1, AC138645.1, FBXW10B, APOD, CTC-512J12.7, AL355480.2, CD55, UBE2CP2,
WWTR1, KRT8P46, SRSF12, OR8S1, MTND3P1, NECAP1, TUBB4BP2, AP001258.5, CHMP1B2P, TCF7L1, GAPDHP62, RP11-383F6.1, SCNN1B, TBX1, RP11-573M3.3, PIWIL2, RPL12P18, RP11-712B9.6, ART1, DNAJC18, NRP2, BMERB1, TNFAIP6, GS1-124K5.10, PABPC1L2A,
NFKB1, CH17-60O17.11, IGHVII-44-2D, ARHGAP31, MAS1, PABPC1P3, RP11-718B12.5, RP11-62J1.3, PNLIPP1, TRIM6, TRAJ8, MYL7, RP3-342P20.2, RP11-708L7.9, RP11-668G10.2, TRAJ10, TMPPE, TMEM179B, TDRD12, ENPP7P8, BNIP3P27, RP1-37M3.8, TGFA, EFNB2, ZG16,
FAM197Y2, RPL21P123, RP11-483G21.3, AC079248.1, RAB33B, OLFML1, CD207, NALF1, CTBP2P6, CTC-308K20.4, DNAI4, RUNX1T1, GPR25, FAM197Y6, SNRPGP4, FAM9B, OPRM1, NDNF, SSH1, FGF2, RP11-849H4.2, RP4-631H13.6, POU5F1P6, STX8P1, AKT3,
RAMP2, RP11-322E11.6, CFL2, MSRB3, HNRNPA1P3, RASSF9, FPGT-TNNI3K, PALMD, ZBTB21, PELI3, ECSCR, FOXC2, TMEM47, RP11-588L15.1, LATS2, RP11-114G11.3, PSMD10P1, MAPK6P3, USP53, PCDHA5, DADB-127H9.10, MYPN, IGKV3D-20, TMEM210, TRAK2

Transcription factor: ELK3 (ETS transcription factor ELK3)
